Relations of Homo sapiens HIPK1 in MSigDB transcription factor motif sets, through Pathway Commons

HIPK1 has its expression controlled by ATF3; BPTF; CDC5L; ETV4; FOXF2; FOXO1; GATA1; HOXA9; HSF1; HSF2; IRF1; MECOM; MEF2A; MEIS1; NF1; PAX2; POU2F1; RUNX1; RUNX2; SP1; TFDP1; TP53; ZBTB14.